Organism: Caenorhabditis elegans
Source: Gene Ontology annotations
Aspect: biological process
Evidence codes: IBA biological aspect of ancestor; IEA electronic annotation

Genes annotated directly (3):
- F08F8.7 (Ribulose-phosphate 3-epimerase): involved in, IBA
- tald-1 (Transaldolase): involved in, IBA
- rpia-1 (Probable-ribose 5-phosphate isomerase): involved in, IEA; IBA

GO term: pentose-phosphate shunt, non-oxidative branch
The branch of the pentose-phosphate shunt which does not involve oxidation reactions. It comprises a series of sugar phosphate interconversions, starting with ribulose 5-P and producing fructose 6-P and glyceraldehyde 3-P.
Identifier: GO:0009052
Synonyms: pentose phosphate pathway, non-oxidative branch; pentose phosphate shunt, non-oxidative branch; pentose-phosphate pathway, non-oxidative branch
Parent terms: is a generation of precursor metabolites and energy; is a glyceraldehyde-3-phosphate metabolic process; part of pentose-phosphate shunt
